Organism: Caenorhabditis elegans
Source: WormEnrichr library GO Biological Process AutoRIF Predicted zscore
Set type: genes predicted for the term from their co-expression with genes already linked to it

Genes (200):
inx-5 oac-46 egl-8 ucr-2.1 hex-2 nrfl-1 tps-1 inx-13 dpy-31 ceeh-1 spig-11 lfe-2 nhr-14 mab-31 acs-17 scav-1 ZK550.6 rskn-2 ccg-1 inx-15 cyp-37A1 gba-1 ZC190.4 R09F10.1 best-14
gei-1 gcp-2.1 qdpr-1 eef-1A.2 gly-6 F54D1.6 eps-8 srlf-32 maph-1.1 sdha-1 K03A11.5 ptr-8 Y38F2AR.12 pod-2 sym-1 cpz-2 klf-1 B0303.11 glt-1 dnbp-1 C54E4.5 Y43F4A.1 inx-16 R03H10.2 pgm-2
vha-20 haf-9 C34F6.10 F46G10.2 arrd-14 C14H10.3 pamn-1 acl-12 mua-3 C05C8.7 ras-2 C27H5.2 egl-44 AC3.5 catp-7 spp-14 soc-2 wrt-10 kcc-2 dct-6 bam-2 bar-1 unk-1 T19D12.6 acl-7
fard-1 C14B9.2 C44H9.5 T01E8.1 Y43C5A.2 acs-5 pmp-2 Y57G11C.31 dhcr-24 noah-1 lin-18 ipla-7 let-653 ace-2 ctl-2 H06I04.6 pes-7 pcp-1 brp-1 gpd-3 egl-15 C38H2.2 mans-2 pes-4 lin-17
nhx-4 itx-1 noah-2 blmp-1 adt-2 cyp-42A1 hif-1 nep-2 nhx-8 zipt-2.1 Y15E3A.4 R07E3.1 tub-2 smp-2 adah-1 snf-3 F22E12.1 fln-2 let-805 lec-5 Y70G10A.3 deb-1 F55H12.3 C18E9.9 kola-5
gid-2 tax-6 dlk-1 T04B8.5 F47G3.1 F13D2.1 rpl-11.2 tre-4 math-26 camt-1 faxc-2 kola-2 nlp-16 tdo-2 ZK1290.13 Y54F10AM.8 tag-196 eat-17 F09B12.3 phy-2 tpa-1 dec-7 haf-4 rml-5 saeg-1
ges-1 fshr-1 fut-8 tep-1 pan-1 unc-82 zmp-4 mnr-1 vhp-1 ptr-21 ifb-1 nhr-3 rml-4 nhr-5 nhr-80 sma-10 wdr-62 mrp-1 pxl-1 nkb-3 pxn-2 mbl-1 crim-1 ZK470.2 got-1.2
mfsc-1 C23H3.2 hir-1 tric-1B.1 myrf-1 pgp-3 let-4 F41C3.2 klp-4 acy-3 pat-2 ncx-2 pssy-1 C44C1.1 ampd-1 cpna-1 atgp-1 K09G1.1 slc-36.2 C14A4.12 ncr-1 tmem-184 mxl-3 ptr-14 T21C9.6

Gene set: glucose homeostasis (GO:0042593)
